# FOXD2

Organism: Homo sapiens
Source: Harmonizome dataset JASPAR Predicted Human Transcription Factor Targets 2025
Set type: transcription factor
Association: target gene-transcription factor associations predicted using known transcription factor binding site motifs
Measurement: association by computational motif search

Genes (2500):
ZNF430 H4C15 H3C7 SPDYE8 CLEC1B RB1CC1 PPP1R15A OR8U1 MTO1 CGAS SPINT2 SLCO1B1 OR1L8 CLEC4G ATIC MMP12 TTC1 CDY1 H2BC4 SPRR2E EYS IDS CDY2A TMEM39B VPS72
CTSC DSCAM ABCB1 ZDHHC4 BPNT1 VWC2 PMEL SSR3 CD160 FANCG MED21 TLCD3B USP14 SLC38A1 TRIM15 OR11H4 BANP BABAM1 MRPL4 FRRS1 CD36 PPP4R4 ANTXR2 WFDC11 OR6C3
PRDM9 CLCA4 AGR3 BUB1B-PAK6 CDC73 TMPRSS11A AMTN TAX1BP1 WDR70 GALP AIFM2 EXTL3 IRF1 REP15 PDHX DRC2 CLDN23 VN1R1 SEPSECS ZIM3 OGFOD2 KCTD18 TRIM43B CD163L1 DDX27
RPS21 TM6SF1 UGT2B7 SCN3A NEUROD6 GALNTL5 MIER3 COQ5 OR10AG1 FOLH1 ZSCAN25 SYCP2L SLC39A10 ADH7 RFTN2 MSR1 PSMA7 EXOSC3 TAF7L CRCP TJP3 ABCA10 PSEN2 DEFB108B OR13A1
MLST8 SPDYE12 MCTS1 PIK3C2G REPIN1 PLXNA4 RGS1 PCDHA6 TMED2 FIP1L1 INSIG2 ZNF98 TMEM98 KANSL1 LDHA FAM246B TYRO3 LRRK2 OR5V1 GABRR3 OPN1MW3 TMEM52B SLAMF7 CGN FPGT-TNNI3K
KLRK1 INPP4A PCDHGA5 SLC7A8 NAE1 JAM2 NCAM1 LEPROTL1 VRK1 OR2L5 GLMN KRTAP3-2 RBSN LRRC19 HTR1E TMLHE S100PBP DUS2 COPS5 OR4F17 SPDYE11 ZNF217 SPDYE18 ATXN1L ZNF561
CYLC1 CD1E RNLS GPR65 TLR1 HABP2 OR2G6 OR2L2 SLCO1B3 YIPF4 CARNS1 PLCH2 GNAT3 PIGB KLRF1 PGAP6 SPATA21 RAB37 GDI2 ITPR3 FRAT1 GPR15 IL9R H2AC11 USP7
MS4A3 DEDD2 NBDY ZSCAN16 MRNIP FLG2 RHOJ P2RY10 PAX5 ADAMTS6 TNFSF18 TM9SF4 CYP2C8 COMMD3 KLRC2 DGKB PYDC1 SLC11A1 REG4 TMC1 UGT2B10 CD200R1 ASB11 SLCO1C1 RNF7
F9 P2RY13 MUC15 MAGEB18 HVCN1 SLC17A4 DIO2 CD52 MCAT TARP CLDN10 CENPS-CORT F5 NFILZ CP CYLC2 OR2H1 SLCO1B3-SLCO1B7 SPDYE17 TMEM202 LRRC70 ZNF687 KRTAP19-3 COQ10A PIGBOS1
AVEN PCDHA5 PIF1 MRPL37 SEMA3G BCL11B ST3GAL4 EVI5 SLC26A7 KCNRG TECRL OR1R1 SERPINA6 GPRC5C KLK14 UFC1 ALDH9A1 TRDN ZNF705A CATSPERB SRGAP1 SIL1 FCRL5 BPIFC LIPI
CSN1S1 FAM229B SF3B2 OR2T6 COPG1 RIPOR2 ALG10B HEPACAM2 TCEAL6 CAVIN4 NIBAN2 LILRB1 RPL21 MS4A12 PTHLH PTP4A1 TSHB CXXC4 TMEM94 CNOT2 TRAF1 OR2L13 CUL4A CRIPTO3 EVI2B
TNIP3 CFAP300 NUDT19 TRMT9B ACOT12 SNX27 ABCG2 ELAVL2 MORC1 SLC18A1 ZNF136 COMMD3-BMI1 A4GNT FAM47C TRIM43 JPT1 GALNTL6 CDH19 SNX12 TRIM64 ZNF791 FZR1 SLC2A11 P2RX3 ACY1
PCDHA7 IYD IGSF1 ZNF30 CR2 OR11H7 HTR1F LAP3 UGT2B28 COPS3 DEUP1 VN1R5 MYRIP CYP7A1 PMPCB SLF1 DSPP SLC35G1 PKIG ABCA6 GPR149 IFI16 GJA9 BCKDK EID1
ZNG1E OR11A1 CLEC1A SPATA31C1 ODAM LIPM MYCT1 MED23 ENPP3 RAB33B SPDL1 SHROOM3 CSTA FABP12 YY2 PTCHD4 ADAM28 DNAJB13 YEATS2 PPCDC CDPF1 TAL2 CLEC18B TRIM69 UNC45A
PDPK1 RAB27A GTF2IRD2B OR4C13 SULT1C4 F12 GNAO1 SERPINE3 PROM1 RPGRIP1 PIWIL3 ARL4D CNKSR2 PDHA2 DPRX AKAP14 SNRNP35 RPL5 LONP2 SAMD13 IFNA10 GIPC3 SH3BP5 NFKBIZ CLEC4C
MYLK4 OR12D1 CDCA4 ARF6 FCAR APOBEC3F NOP10 RNF114 LRRC31 BOC SPINT1 KRTAP20-2 PITRM1 ACSM5 SLC9A1 CPA2 KCTD3 NGLY1 FASLG INPP1 TRIM26 PTRH2 TATDN3 SYNE2 CD37
GMEB1 PCDHGA10 PCDHB9 OR4D9 OR10J1 NMUR2 IL3RA CAPNS1 SLC6A4 AMPD1 PGLYRP2 UGT2A1 CCR2 CTRC ZNF225 FBXL5 ZBED11 SMN2 SMN1 GFI1B OR4K17 SH3BGRL HMGN5 OR5T2 TCTN2
MAP1B SOCS4 OR4K14 OPN3 CFLAR GAPDHS AKNA HTN1 ZNF765 PCDHB5 PCNX4 NIPSNAP3A SYT1 OR2M3 FURIN KRTAP10-11 LRTOMT LRRC51 ARTN SERPINB10 PCNA RIMBP2 PGBD1 HTN3 PPP1R42
MRO NOP53 PNKD IL9 PABPC3 SLC35G6 FGF12 TERB2 IGFLR1 BMP3 PPP1R9B GPATCH1 OR4P4 KRTAP20-4 ERVV-2 TMPRSS11E FAM47B CUTC GALNT3 PRKDC MCM4 ALDH3A2 CTAGE8 MFSD11 NYAP2
SURF6 RAB38 KPNA2 NOL6 TMT1A FANCM CCDC54 DIS3L MDFI RPS27 GOLGA1 LDLRAD4 PLCB1 IL5RA PTX3 TP53BP1 RPA4 PSMF1 PCDHB2 ACSM4 OR14A16 LAIR2 IFNK OR5K1 ATP6V0A1
RNF212B IL17F FAM170A RNASE6 OR4D11 COL5A2 OR2M2 MALRD1 TOMM22 VTA1 AIMP1 MED20 ARSG SREK1IP1 GARIN6 MAGEA8 ACMSD GAPT ATL1 TLR6 L1TD1 NAPEPLD LTA4H PI4K2B LRRC37A3
IFNA7 PIK3R4 CRYGS RYBP OR6C68 PKD1L2 MTRES1 APOL5 SPATS2L MAP2K5-DT BCHE MAFF FERRY3 ARMH3 ECSIT JADE3 DRICH1 FUNDC2 OR4B1 KRTAP19-4 MARK1 GEMIN2 SNAPC1 ERICH2 RBBP6
SPESP1 OR4N2 FKBPL LMO3 TMIGD3 SRARP PRDM7 NUTM1 LRRC30 GLYAT ARRDC2 IFIT5 ZBED6 ZC3H11A OR8J3 ENAM ATCAY SEPTIN14 MED12 TOR1AIP1 TRIM58 ZNF554 GID8 SFI1 LDHD
IL22RA2 ZNF575 HNRNPAB AS3MT PTPMT1 NPIPB6 AARSD1 BARHL2 ATAD1 CLASRP ZNF713 TINAG FIBIN KLF6 OMD NME4 CDK12 ZMYND11 SNX31 PIK3CA RORA NIT2 ORAI2 ENTHD1 ANKLE1
HLA-DQA2 SMIM9 CEACAM21 MAB21L2 ADAM21 SYNJ2BP PHC1 CPM ZSCAN9 CCNB1IP1 MAGIX SMPDL3B KIAA0408 F7 ADGRE5 IFNA6 SEMA6A GLRX5 EXOC1 TTC17 PPIAL4E LY6E COX16 SYNJ2BP-COX16 OR5AC2
PP2D1 PLA2G4C OIT3 CHGA SPTLC1 PIGU KRTAP22-2 ZC4H2 SCNN1D IFT172 ARGFX RRAD CARHSP1 TSG101 SCG2 PAPPA GIMAP6 CDR2 COX7B2 ALPG NOX3 PRAMEF26 CAMSAP3 MRPL47 NDUFB5
MRPS30 PIK3C3 CABS1 GMNC P2RY12 PCDHA8 TMEM165 UBE2U DNM1L TAF11L11 FKBP3 CLK4 THSD1 PSMB6 FGF7 KRT40 PHYH VAPB GJE1 MAP1LC3C CARD8 PHF8 ADAMTSL1 HSPA4L BRMS1L
CHD9NB TOX4 LPO COL28A1 F8 ARMCX5-GPRASP2 DEFB112 ACP3 ZIC1 MARS2 TMEM156 PCDHGB2 TMEM17 ANAPC16 ROS1 CD40LG COIL PXDNL OR6C2 ALG5 OVCH2 TRIM59 CDC42 CNOT6 LCN12
OR4F29 OR4F21 OR4F16 PCDHGB7 OR4K13 RGS21 CRISP1 ARHGEF26 CCNB3 FGA NPNT RMND5B CELF2 FEM1C PRR20E PATE4 SELENOI TMPRSS11D LETMD1 CPLANE1 DNTT GARIN1A MAGED2 CHMP7 TXK
LIX1 ABCG1 AREG PCDHA12 PCDHA2 KLHL41 AGXT MICA HIF1AN PNLIPRP3 TCF7L2 MOGAT1 VGLL1 RANBP17 UTP11 MYT1L ORAI1 PRPF3 SMIM30 GPR82 TRNT1 OR5AL1 EI24 MAVS SLC35A5
PROX2 TENT2 GJA1 STEAP2 SSB MDFIC2 PFKFB2 SLC5A4 BYSL VEGFD TFEC MUC20 EFCAB9 TBP FBXO16 SMG8 NAA35 CFHR5 TIGIT CDK16 SPANXA2 KHDC1L MRPL13 POLR1B OR56B1
HLA-F LARP7 CCDC18 SPEF1 UGT2A3 MPHOSPH9 ITLN1 SLC22A10 OPRPN ZNF723 SDHAF1 UGT2B4 CUL4B PRL TTC24 ASIC5 TAAR1 COX5A RBMXL2 DDB2 IFT140 CRAMP1 POLI AGR2 TTC39C
SRD5A3 PRR23D2 OR6C76 ICE1 PDLIM5 TDRD7 PLN NUSAP1 MPZ M6PR LRRFIP2 MMP25 HAUS1 ATP5F1A SMIM31 TAF11L2 DPPA3 MAGOHB IFNA1 FAM246C SLC7A9 ERAP2 GZMK SERPINA3 BCAP29
OR5AK2 PPARGC1B ULBP2 SLC44A5 MEX3C HERC6 NFKB2 MBNL2 ECM1 SLC9A9 LIPC ZNF852 IFNA17 IDO2 DLGAP3 CACNB3 NUP155 INTS8 KANSL1L MRE11 PYDC5 DEFB131B CCDC159 BAX ARHGAP11A-SCG5
RNF4 MYADM DEFB131A PYY SLC16A9 NDUFS3 FOS OR5F1 THEMIS OR7A5 RPGRIP1L SSX2B ANXA10 RPL11 PLIN1 GFRAL CTHRC1 NOTO CAPN1 HIGD1C CPE PHYHD1 SUGCT ARHGAP11B ZNF260
TLCD5 KIF14 PCDHA1 SLC2A3 VWC2L ARHGAP8 PLEKHG7 GUCY2D OR2A14 PARP11 GABRG1 ACSM6 GALNT5 SLC25A45 TMEM212 OR4A15 AHCY MECP2 LYZ PDP2 ETNK1 ANGPTL1 ZNF484 AGL C1S
PTPRU RNF43 OR4C6 TMPRSS11F LIMK1 ZNF596 MYADML2 SERF1A SERF1B XAGE2 OTOP3 CELA2A LRRN3 OR5D14 TMEM88 ZNF43 SELENOP SCML1 ZNF92 DNAJC16 CASP9 TOM1L1 ACCS ACRV1 G6PC2
FAM25G LAMB4 SEPTIN8 TP53I13 CWF19L2 DCAF11 CRIPT TEX101 ASF1A ADAD1 HTR3E GPR171 NPIPB11 AEN KCNH5 EMC4 FAM153A H2AL3 SEC23A SLC35A1 ZNF705B TRAPPC8 CTAGE15 DNAAF4 GPC6
LEPROT KRTAP20-3 ICOS PLEKHA5 ZNF623 DDX19A CDH18 LDB2 ADAMTS10 LEMD3 NCK2 GPR87 AMPD2 CDC42SE2 OR4K2 ZNF483 NR1I3 ANO5 OR8K5 SLC35C1 ABCA9 CASP5 TMPRSS2 SOWAHA NT5C1B-RDH14
EPC1 TFAP2B IPO11 LAMC2 PI4K2A CCDC169-SOHLH2 ZC3H12B FBN2 AP4S1 CDK1 APEX1 GOSR2 MTG1 KLHL12 RERG TOGARAM1 POU2AF2 MRFAP1 ZFX HHLA2 ELMO2 ALG9 PPM1N BCS1L SMIM10
MMP7 STATH LYRM1 TNFSF13B COX7A2L PSKH2 TMSB10 CERK SUMO4 MAGEB16 MARCHF2 COL6A5 TIPE2 TNFAIP8L2-SCNM1 OCEL1 ACE2 PLA2G1B DEFB107A SERPINA9 MBTPS2 GPAA1 PPP1R3A OR6C6 RSPH14 SYT4
PAFAH1B1 BRS3 AP5S1 KRTAP19-1 RBMS2 REG1A CYP27A1 PI4KB CRLF2 NOPCHAP1 MRPL44 ARL14EPL ASMT SPMIP7 OR12D2 TMIGD1 JCAD MIS18BP1 ITIH1 CEP290 WWTR1 PADI3 FZD9 PAIP2 SPAG4
ADAMDEC1 SPATA31D4 SPATA31D3 LRRTM4 MILR1 RBM7 ANKEF1 ANTXRL MYOCOS PLA2G4A ECT2L MOCS2 OR8B8 SLC25A38 GADL1 MYH14 NEIL2 FABP9 OR51V1 BICRAL ZNF444 CSTL1 RAB34 TRIM48 ECT2
ZNF268 HNF1A ITGAL PLPPR2 ZYG11A TNFRSF13B ZNRF1 EFHD1 ERMP1 PAK4 ZNF397 GATD3 MINDY4B MED6 USP20 ADGRL2 VPS41 GLYATL3 NIPSNAP2 KCNK2 RBM27 SLC15A5 CRTAM IQCF3 RPL3L
EIF2S3 ZFHX4 SST EPG5 ST18 VWA5A NXPE1 NIPSNAP3B GABRA2 ZNF354A BMPR1A HAO1 ALPK1 POLR3K MOSPD3 GYPE LTBP1 PAN3 SPATA12 ADGRL4 TRAT1 STIP1 DNAJC15 CALHM6 EPYC
GOLGA8S GOLGA8F ZBTB35 HSF2 OTOL1 GPRC6A CCIN SPINT4 COPS2 PRIM2 FGB XIAP FKTN TIRAP GPR22 MBD4 SPIRE2 OR6A2 SH3BGRL2 OR6F1 ARL13A LRRN4CL MEF2B RFXANK BORCS8-MEF2B
PPP2R3B UHMK1 IFNA16 WFDC13 DYNC2H1 ANKDD1B PDE7B TMPRSS15 TMEM63B CNGA3 LRRC28 PPP1R12B SERPINE1 SLC25A26 SENP8 OR2K2 MORN3 GABPB2 CDC42SE1 TP63 OR4M2B BEND2 C3AR1 NOX5 LCA5
OR8U3 PDE4DIP STX8 CFAP52 PROCR GCDH RPS27A COA6 CXCL10 GNA15 GPR45 NCLN IFNA14 ALDOB EXO5 RNF215 MAP2K1 TIPIN PEX11G ZCCHC13 MYH13 CXCR1 CA7 GSDMB PTPN22
METTL22 CNNM1 TMPRSS4 FAM240A KLHL6 RPP30 SF3A3 ZNF670 INTS6L DHRS7 DTX2 CASR AP1AR MYPN EXTL2 TRIP4 PCLAF TRIM64C LSM12 UBAP2L FICD SERPINI2 DTD1 XCL2 GPD2
PSMA6 SLC27A1 CEP15 PRSS51 ABCF1 NAGS PKHD1 PCDHA3 TRIM49C SCLT1 ADARB1 ARSK SKIC3 ACTG2 MC3R PCDHA10 SIRT5 PSMD1 NMUR1 SPINK1 LMTK3 MRPS5 AARS2 DPPA2 CBL
WNT2 PRDX1 RNF138 CHUK ARMCX5 PLXDC2 CALM1 NLRP12 BIRC3 ZNF813 ARHGEF10 RAB40A ATP5PB BMX DYNC2I2 LRRC72 OR5M1 SENP6 CDH10 KLRF2 CLPSL2 FAM114A2 MFAP3 GRXCR2 NSRP1
CDS2 MCTS2 GBA3 CALHM5 OR6N1 MLLT10 OR2B6 PPIH ASB17 MIOS ALAD BLVRA IL2 SLITRK6 FHIP2B SLC16A4 DOP1A SPMIP11 TBC1D8B NUGGC METAP1 CARD6 WASHC3 APOH BAZ2B
DUT FSHB STOML3 ST6GALNAC6 CASP8 OR2L8 SMAD4 CCAR1 FXN LPGAT1 C1D BICRA SMIM19 NUMA1 VSTM2A MYRFL IFNG EIF3F PDE1A NCOA7 TMIGD2 ADAMTS5 HEATR1 GNG2 TAF2
BRK1 SLU7 PCDHGA3 IFI27L2 RGMB RHBDD1 TET2 RAB43 OR4L1 TAF5 NFIA TSPAN1 PHOX2B SMC4 UBE2E3 ZNF619 IGSF23 OR2G3 EFNA5 RNF150 ABCA8 WNT2B PTPN21 CNTN6 IMPG2
AACS PRKAR1A TGM3 TMED6 TIGAR DCAF4L1 SLC38A11 NCKAP5 PPIAL4A OR5D3 OR5L1 WASL-DT UTS2 RHBDL2 PROX1 KCNJ6 ZNF557 MBD3L3 SLC1A3 MUSK VAMP5 REEP2 DEFB116 DIMT1 RAC2
SCYGR7 REXO2 HSFY1 HADH ZNF597 ACCSL HECTD2 CLNS1A GPR183 TNXB PCDHB14 DRC8 COL17A1 SCUBE2 TAF12 GCNT3 PRAMEF11 OR2C1 NDRG1 DENND6A EEF1B2 NDUFS1 OR5D18 ZDHHC22 GLTPD2
OR13C8 CIBAR1 CARD18 OR52N5 EXD2 OPN4 ATP13A5 ZNF608 DNAJB6 CWC15 SAXO4 TRPC1 RAB21 FFAR2 DYDC2 SOX4 ZNF585A DMRTB1 ATG5 FCRL4 APOL3 CDKN3 RAB9B NXPE2 EPCAM
ERH TTC23L ANGPTL3 SERINC1 OR2AJ1 DRD3 NUTM2G SH3RF2 OR2AK2 RPS16 GADD45G MSTN CFDP1 OR4S2 MYOM2 RND3 STOX1 DEFB113 NKTR KLHL24 ZNF124 COL6A3 CHRM5 RNGTT TMA16
UMPS CD226 TUSC3 LRIG3 ZNF233 CALCOCO2 CCT5 ATPSCKMT TRHR SLC9B2 AMHR2 TBC1D25 OR13D1 EIF2S3B MSANTD3 SPMIP2 NDUFA5 RAB27B SDR42E2 KCNMB3 MCF2 SMARCD1 ZSCAN26 LUZP4 CMKLR1
IFITM2 INSL5 LRRTM1 DCUN1D1 ZNF525 TCEAL1 ERICH5 OR2T12 OR8H2 MTERF2 MYBL2 HSD3B2 CEP97 VIL1 PCSK2 OR5B3 HOXD11 ZNF582 TAS2R42 KAT14 GDPD4 GUCA1ANB-GUCA1A MAT2B NMBR SMR3A
NCF1 G3BP2 ATP6V0D2 TRPS1 GOLGA8T UTP14A OR10G4 CBLL1 CD101 NUCB1 TMEM123 POU5F1B NOP56 TSPAN3 RBMXL3 ZSWIM4 MAGEA2B KRTAP2-2 INIP ERLEC1 ATXN7L3B GARS1 FAM114A1 PCDHGB1 PLK4
DAPP1 MAGEA9 SERPINB6 VHL SLCO1A2 LHFPL7 DLGAP5 DUSP14 PNPLA7 NAB1 NUP107 CT47C1 TEX12 LRRC4C OR11H1 ACVR1B HAS2 MDH2 ZNF546 BAG3 DMXL1 SLC35A3 MBD3L2B PUS1 RMND1
OR5L2 METTL2B OR2T11 TRIM6-TRIM34 CAPN13 CECR2 CCDC190 TMTC3 SPCS1 DEFB110 CHIA BIRC2 ZNF562 SPATA31A7 ZGRF1 FSBP ANKRD30B PARP1 VASP PIBF1 TRIM60 PRR32 MED28 KAT5 BTLA
DHCR7 PFDN4 UGGT1 PRPS1L1 KASH5 CD83 BANF1 NOX4 ING3 XPOT ZFHX3 OR1A1 OPN5 RNF148 CTSB OR5M11 SOSTDC1 SNX11 JCHAIN DGUOK PARP9 EZHIP RPL23A CHD9 ADAMTS12
FAM110B PRAMEF6 XAGE5 HMMR POLR3H GPT2 ERRFI1 FBXO40 CCNG2 DEFB107B CTXN2 MYEF2 STK11IP RRM2 ZSCAN12 OR5AR1 ZNF564 SLC17A1 GPA33 ZBTB33 H2AC4 PLGLB1 SPINK6 OR2L3 OR14J1
MSANTD3-TMEFF1 MRLN CORO7-PAM16 PCDHGA9 THOP1 TNRC6B PCDHB15 UBN1 OCLN SCN2A LINC02268 KCNN1 ITGA10 OLAH OR2T5 PDIA3 OR4C11 ASCL3 PTPRB RRP1B SLC25A46 CAPSL FTO ATG101 PDCD2L
GSTA2 ARHGEF6 GOLGA8H GOLGA8J SCNN1B ZNF549 TTLL3 VIT OPALIN RASAL2 FAM110A SCN1A OR5W2 STARD3NL CFH COL19A1 KRTAP23-1 DTNA HROB CEP44 PFKFB3 PSMA8 PCDHA4 DIS3 GCNT1
CHD1L HTR3B TBC1D8 CNOT11 BRSK1 OR1L1 C1QBP CSAG2 ZNF35 KRTAP19-6 DHX34 B3GALT1 CLEC18C SHBG PRKCG CDC42EP1 KIAA0319 CFC1 CLEC3B CTSS CCDC182 SEMG2 OTUB1 YIPF6 FMR1NB
CMC2 SUZ12 SSR1 DCAF8L2 ADAM20 CPHXL2 TRAK2 GREM1 KIR3DL3 SIGLECL1 IFNA8 DAZAP2 CROCC TTC23 EIF2AK1 TMEM144 FBXL15 MGME1 ABHD5 MZT1 OR4N5 PLPP6 RBCK1 WNT8A ANXA13
TRIM16 NEU3 PCDHB12 COX6B1 ARMS2 TAF4B POSTN TCEAL9 TRMU CLCA1 LGMN RDH12 TSLP OR10K1 EBLN1 NHERF4 SDCBP SLFN12L RAD51AP1 RBP7 DEFA6 IBSP ARSL TTLL13 CHST12
EIF3C SERPIND1 ZNF205 KRT28 RYR1 KIAA0232 ARF1 SORD BSPH1 ZFP69B ZNF500 ANKRD49 STXBP1 RSBN1L HNF4G SLC30A7 RDH8 TRIM2 OR9Q1 VPS25 C4BPA ST3GAL5 BARHL1 IFNA4 IFNL1
NXF3 SNORC IFNA5 ZNF114 NLE1 MCM5 PGAP1 NPM1 PPIAL4C CHMP2B YAP1 BTN3A3 WASH8P GLT8D2 HCFC2 BMP5 PPP4C ZNF292 SAMD3 TMEM200A NENF NME9 OR6C70 PROS1 UQCRB
FCSK OR5B12 DBI NCMAP PDE6C SPX ZNF208 TRIQK TAS2R20 FKBP1B CEACAM18 WDCP KLB RAD52 MRPL30 BMP4 CCDC179 CRYAB DEPDC4 SCYL2 TPD52L1 EFEMP2 PLEKHS1 MSANTD5 MESP2
CSGALNACT2 TRIM49B PIAS4 FAM156A PNISR TGFB2 KRTAP21-2 KRTAP5-7 CTNNA3 CPB2 COMMD10 PRMT6 WEE1 OR10H1 GAP43 NDUFV2 SAMSN1 SUDS3 PFN2 CHAC2 RAB7A GPD1L LGALS1 RLIG1 TSHZ2
UPK3B SLC43A3 HDAC2 PRRX1 DDIT3 UTRN STX7 LPAR6 RNF128 ARHGEF18 NEO1 AADACL2 LACC1 CCNJL SLC18B1 SERPINA2 COQ8B FRMPD2 EIF3B RIMKLB DAAM2 ANKRD44 MCMBP ARHGAP28 OR8J2
RTL3 OR5P3 SNX8 GTF2A1 NME2 PHF10 IL36RN IFNB1 SPO11 FSIP2 SKA1 POLG2 STK35 TRIM36 CFAP68 RPP14 HTD2 GRPEL2 ETV1 FOXG1 LMO7 SLC39A9 PACS2 RXFP1 SPIC
IFNA13 CYB5R4 CT83 PPT1 DDX24 IFI27L1 LRFN3 ANGEL2 PFN4 RGL4 ITPRIPL1 ZNF620 CCT2 PDE6G OR10G8 EIF1 CFAP299 ZPBP ZNF3 SETDB2 GPRC5A TYRP1 OR13F1 LRRIQ3 NPVF
HAUS6 TMA7 TICRR PRSS21 VRTN ABCD4 LRRC52 PTCD1 ATP5MF ATP5MF-PTCD1 KLF7 B3GALT5 CA13 TIMD4 PROC MRPL10 LRRC46 OR5K4 DDI2 SLC24A5 RPS3 MICU3 HJV DPEP2NB ALG13
DIRAS3 OR8K3 MC2R SLC38A3 HMGCR ATP6V1E1 MRPL50 HPR ITIH2 FCRLB AIF1L TBX3 PARN CDC14A FKBP1C ZNF718 FBXO27 ZNF843 CFAP73 ZNG1B SRP54 APOBEC3B OR3A1 ATG4D C8A
CUBN FABP4 SHOC2 PCDHGA1 GPR85 P3H2 SMIM10L2B EBF1 TERF1 APBA3 HPGDS ACTR3B MED25 ZNF331 PTTG1 TJAP1 FOXN4 TBC1D32 TUBB6 ZNG1F TTI2 TM4SF1 CRLS1 USP26 POLR1E
GADD45A GUCY2F RIT2 NAA60 RANBP3L RTN4IP1 SPAG1 DAO GRIA2 RNASE3 SLC7A13 CDH15 MED30 CEMIP2 OR6Y1 CTSK VSIG2 IMPG1 UNC80 GPM6A PRAMEF10 SPECC1 MEF2C PSMB1 CYP4Z1
COL3A1 PCDHA9 ARMH2 FER TRIM22 MMP10 CD163 PLEKHA3 MTPAP SPATA16 IRF2-DT NMS ZNF507 HEPN1 RPS6KA6 FLAD1 SP8 IL2RG CAPN8 NME7 BLZF1 ASB14 XNDC1N LY6G6F AKR1C1
UBE2NL ABLIM1 OR2C3 FOXR1 MRS2 MICB COL15A1 SEMA3A UBL4B ARID5B MPLKIP DENND1C SPATA7 GNL3L MPP2 SMNDC1 PRAMEF13 OR4A16 ZNF365 PPM1B USP45 ZFAND2B MON2 OR11H12 SCIMP
UGT2B11 ZNF93 DDI1 SUPT5H MBOAT1 IL17C CRYBA1 PELI2 HERC2 CFHR4 MGAT4C PLIN4 GIMAP2 RAPGEF6 PIK3CG FITM1 TAS2R40 IGF1 STAP1 ENTPD6 MAP3K19 SOCS5 EIF4EBP3 KLHDC1 DDX25
PUS3 LSM5 AVL9 RUNDC3A CNDP2 BTN1A1 VNN2 ATF7IP2 OR5I1 ANKUB1 FIG4 OR2A25 DMTF1 ACP7 AHNAK OTOGL ZNF254 TPSB2 EDNRB OR2J2 LRP12 CHRM2 IDNK PCNP TGM4
ITGAX F13B IL17RD OR52N4 IL18 SLFN12 TMEM174 KLHL38 SPATA31E1 TCEAL4 ZSWIM2 BFSP1 DSTN CA3 COPS6 NPIPB7 PRPF18 AGO3 RPAIN METAP2 RGS18 NADSYN1 KCMF1 AXDND1 ZBTB10
TOGARAM2 BAAT ZNF737 ZNF891 DLC1 GYS2 HSD17B3 ARRB2 UQCRC1 FPR3 SLC22A1 METTL2A URGCP-MRPS24 ATP6V1G3 TXNRD1 IQGAP2 PCDHB4 BCL9 TRIM40 ATP2C1 SGPP2 SYNPO2L SLC9A4 HINT3 MAML2
PLAU FSAF1 NUDT9 KCNJ13 USH2A RBPJL SNF8 PRAMEF4 ZNF766 PACRG NPIPB12 NT5E FEZ2 MKRN3 DMAP1 MED31 FBP1 TARM1 SPATA31A3 ZNF157 ADCK1 ADRM1 GOLGA8B HEY2 SPATA9
LPA COBLL1 SLC35F6 ZNF213 ARHGEF2 TLR3 OR2T35 NDUFA9 AKAP3 XRCC5 SPTA1 ARMC1 HIPK1 TEX50 REXO5 TAS2R8 DEFB134 MON1A KRTAP9-1 SC5D POT1 TEKTL1 TAF11L7 SORBS3 SLC16A12
ST3GAL6 SMIM40 PGM2 OR9H1 OR7C2 SAGE1 PDS5B OR51T1 SCAND3 OLFML2A PCDHGB3 GPNMB PM20D2 TUBB8B SPINK9 SH2D3C SLC35F2 NAT8 KRCC1 CNTN5 MMAA TJP2 WDR19 ATF6 LANCL2
FMNL2 APOL6 CDH26 MGST1 HSPBAP1 FBXW10 RNASE7 H3-3A CWC25 MYOF CCDC169 OR8B2 KLHL3 AMOTL1 GOLGA8Q GOLGA8N MED24 FDCSP ANKRD37 PCDHGA4 VAV1 LRRC53 PIAS2 ERMARD DYNLT2
FRY VCAM1 ZNF573 ZNF614 SPATA17 SPATA31A5 BPIFA1 TLR8 BORCS7 TFF2 KRTAP5-10 CRYGA SMIM18 P4HTM ZNF90 FAM13B ZNF726 LMOD3 MARCKS FMC1-LUC7L2 MYL10 TRPC6 ZBTB5 OR51A7 CACNA1D
HTATIP2 H2BC18 WSCD2 PPP1R2C DCX RBM17 VLDLR SRPRB UBTFL1 SIKE1 GARIN4 COL4A6 OR51M1 DEFB132 SULT1E1 BNIP1 BTG4 TSPAN19 LRRIQ1 ADGRF4 FGGY RDH16 PLK3 C1GALT1C1 NEB
PAK1IP1 ANK2 ZNF487 PRRT1B GFRA1 OR4F6 DNAJC19 SIRPD SGK3 ACOX3 PF4V1 CFAP221 MYH4 KBTBD2 PAGE2B VDAC2 DEFB135 MEIOC SPRY2 KLHL8 SCHIP1 PYROXD1 HELLS NSA2 TMEM14A
LGALS3BP SPARCL1 PCDHGA11 CCDC70 DYRK3 CLPP PYHIN1 ETS1 ST6GALNAC3 PKIB LEKR1 IQGAP1 KLHL7 NUMB ZC3H11B TXLNG TRIB3 TKTL1 CCM2 ABRACL CDADC1 BMP2 FAM168B CMKLR2 ORC5
TTF2 CCDC88B TUBGCP4 LOC102724023 TOMM20L CIITA GZMA XIRP2 LYZL2 SPRR2F CSTF3 ZNF664 PHF20L1 FBXO8 CCZ1B DYNAP PIGL ACSM1 NCK1 UBE2A SLC23A1 SPEM3 GRID2IP ADPRH IBA57
KDM1B TPMT YWHAB OR7G2 PYDC2 NCOR1 CDK10 FAM9B STEAP1B SFT2D1 TNK2 GPX5 USP30 ATP11C ADGRF1 FOXD4L1 CHID1 SUCNR1 SPANXB1 DKK4 TCEANC SEC62 SUPT20HL1 ABI3BP NBPF3
ZBBX A2ML1 MAGEB17 MALSU1 NXF2B RBAK-RBAKDN PINX1 BTN3A1 POLR2K IL31RA RAP1B ALPK2 RPH3A ELP4 IMMP1L OTOA GRAMD1A SLC7A3 PMM1 ZNF224 DNPH1 ZCCHC3 DACT1 CFTR TNFSF10
FOXN3 LURAP1 LGALS14 CPNE2 PBLD NIP7 CRADD IDI2 KLHL4 CTSV OR5BS1 MRPL42 OXSM OR5T3 FRMD7 HOOK2 ZNF212 GTF3C3 EDDM3A PCDH10 PDCD1LG2 SSX4 CIRBP ZNF267 SMLR1
GGPS1 MDN1 PPDPFL ALPK3 ZDHHC5 SCPEP1 IRAK3 COA4 PAAF1 ZNF880 ZNF221 EYA1 SAP30 SYTL5 SBDS ASDURF CPLX4 ASXL3 TUBB8 PCDHB6 IL33R IL18R1 TECTB PTPN2 GATB

Link: https://ncbi.nlm.nih.gov/gene/2306
